Organism: Homo sapiens
Source: Probes & Drugs

Targets (6):
- CTSB (cathepsin B): biochemical pActivity 4.58
- CTSE (cathepsin E): biochemical pActivity 4.52
- GAG-POL: inhibitor
- KRAS (KRas proto-oncogene, GTPase): inhibitor; biochemical pActivity 8.74; drug target
- PPP3CB (protein phosphatase 3 catalytic subunit beta): biochemical pActivity 5.05
- SOAT2 (sterol O-acyltransferase 2): biochemical pActivity 5.62

Compound: FALDAPREVIR
